Organism: Mus musculus
Source: Gene Ontology annotations
Aspect: biological process
Evidence codes: IBA biological aspect of ancestor; IDA direct assay; IEA electronic annotation; IMP mutant phenotype; ISO sequence orthology; ISS sequence or structural similarity

Genes annotated directly (19):
- Afg2a (AFG2 AAA ATPase homolog A): involved in, ISS; IBA; ISO
- Bop1 (block of proliferation 1): acts upstream of or within, IMP PMID:10891491 | involved in, IMP PMID:10891491; IEA
- Eif6 (eukaryotic translation initiation factor 6): involved in, IEA
- Gtpbp4 (GTP binding protein 4): involved in, ISS; IBA; IEA; ISO
- Heatr3 (HEAT repeat containing 3): involved in, ISS; IBA; IEA; ISO
- Nle1 (notchless homolog 1): acts upstream of or within, IMP (occurs in hematopoietic stem cell) PMID:24062412; IMP (occurs in hematopoietic multipotent progenitor cell) PMID:24062412
- Nop2 (NOP2 nucleolar protein): involved in, ISS; ISO
- Npm1 (nucleophosmin 1): acts upstream of or within, IDA PMID:18809582; IMP PMID:18809582 | involved in, IBA; IEA
- Pes1: involved in, IEA
- Rpl11 (ribosomal protein L11): involved in, IEA; ISO
- Rpl14 (ribosomal protein L14): involved in, IBA; IEA; ISO
- Rpl35a (ribosomal protein L35A): involved in, IBA; IEA; ISO
- Rpl5 (ribosomal protein L5): involved in, ISO
- Rpl7 (ribosomal protein L7): involved in, ISO
- Rrs1 (ribosome biogenesis regulator 1): involved in, IBA; IEA; ISO
- Sdad1 (SDA1 domain containing 1): involved in, IEA; IBA
- Wdr12 (WD repeat domain 12): involved in, IEA
- Wdr74 (WD repeat domain 74): involved in, IEA; ISS; IBA; ISO
- Zfp622 (zinc finger protein 622): involved in, ISS; IBA; IEA; ISO

Genes annotated directly: involved in, IBA (7):
Ebna1bp2, Mrto4, Nip7, Noc2l, Nop16, Rsl24d1, Surf6

Genes annotated directly: involved in, ISS; IEA; ISO (10):
- Malsu1
- Gtf3a (general transcription factor III A)
- Cinp (cyclin dependent kinase 2 interacting protein)
- Airim (AFG2 interacting ribosome maturation factor)
- Tma16 (translation machinery associated 16)
- Afg2b (AFG2 AAA ATPase homolog B)
- Nvl (nuclear VCP-like)
- Rpf2 (ribosome production factor 2 homolog)
- LTO1 (ABCE maturation factor)
- Pak1ip1 (PAK1 interacting protein 1)

Further genes annotated to more specific terms (44):
Brix1, Ddx18, Ddx28, Ddx54, Ddx55, Dhx30, Fastkd2, Ftsj3, Gm55359, Gtpbp10, Gtpbp6, Gtpbp8, Las1l, Mak16, Mdn1, Mrm2, Mrm3, mt-Rnr2, Mterf4, Mtg1, Mtg2, Ndufab1, Nol9, Nop53, Nsa2,
Nsun2, Nsun4, Ppan, Rbm34, Rcc1l, Rpf1, Rpl10l, Rpl24, Rpl35, Rpl37, Rpl7a, Rpl7l1, Rrp15, Trmt112, Tsr2, Tufm, Urb1, Znhit3, Znhit6

GO term: ribosomal large subunit biogenesis
A cellular process that results in the biosynthesis of constituent macromolecules, assembly, and arrangement of constituent parts of a large ribosomal subunit; includes transport to the sites of protein synthesis.
Identifier: GO:0042273
Synonyms: ribosomal large subunit biogenesis and assembly
Parent terms: is a ribonucleoprotein complex biogenesis; part of ribosome biogenesis
Child terms with annotated genes: ribosomal large subunit assembly (32); maturation of LSU-rRNA (31)
